Organism: Rattus norvegicus
Source: Alliance of Genome Resources disease annotations
Evidence codes: IEA electronic annotation

Associated genes (17):
- 4933405O20Rikl (RIKEN cDNA 4933405O20 gene like): implicated via orthology, IEA based on Idh3g (Dme)
- Glra1 (glycine receptor, alpha 1): implicated via orthology, IEA based on GluClα (Dme)
- Glra2 (glycine receptor, alpha 2): implicated via orthology, IEA based on GluClα (Dme)
- Glra3 (glycine receptor, alpha 3): implicated via orthology, IEA based on GluClα (Dme)
- Glrb (glycine receptor, beta): implicated via orthology, IEA based on GluClα (Dme)
- Grin1 (glutamate ionotropic receptor NMDA type subunit 1): implicated via orthology, IEA based on Nmdar1 (Dme)
- Grin2a (glutamate ionotropic receptor NMDA type subunit 2A): implicated via orthology, IEA based on Nmdar2 (Dme)
- Grin2b (glutamate ionotropic receptor NMDA type subunit 2B): implicated via orthology, IEA based on Nmdar2 (Dme)
- Grin2c (glutamate ionotropic receptor NMDA type subunit 2C): implicated via orthology, IEA based on Nmdar2 (Dme)
- Grin2d (glutamate ionotropic receptor NMDA type subunit 2D): implicated via orthology, IEA based on Nmdar2 (Dme)
- Idh3g (isocitrate dehydrogenase (NAD(+)) 3 non-catalytic subunit gamma): implicated via orthology, IEA based on Idh3g (Dme)
- Rogdi (rogdi atypical leucine zipper): implicated via orthology, IEA based on RAV2 (Sce), ROGDI (Hsa), Rogdi (Mmu)
- Slc13a2 (solute carrier family 13 member 2): implicated via orthology, IEA based on Indy (Dme)
- Slc13a5 (solute carrier family 13 member 5): implicated via orthology, IEA based on Indy (Dme)
- Slc17a6 (solute carrier family 17 member 6): implicated via orthology, IEA based on VGlut1 (Dme)
- Slc17a7 (solute carrier family 17 member 7): implicated via orthology, IEA based on VGlut1 (Dme)
- Slc17a8 (solute carrier family 17 member 8): implicated via orthology, IEA based on VGlut1 (Dme)

Disease: Kohlschutter-Tonz syndrome
A syndrome characterized by severe global developmental delay, early-onset intractable seizures, spasticity, and amelogenesis imperfecta that has material basis in homozygous or compound heterozygous mutation in ROGDI on chromosome 16p13.3.
Identifier: DOID:0111668
Synonyms: amelocerebrohypohidrotic syndrome; epilepsy and yellow teeth; epilepsy-dementia-amelogenesis imperfecta; epilepsy-dementia-amelogenesis imperfecta syndrome; epilepsy, dementia, and amelogenesis imperfecta; Kohlschutter's syndrome
Parent terms: is a autosomal recessive disease; is a dementia; is a epilepsy; is a amelogenesis imperfecta; is a syndrome
